GO term: termination of RNA polymerase III transcription
Species: Schizosaccharomyces pombe
Database: Gene Ontology annotations
Description: A transcription termination process that completes the production of a primary RNA polymerase II transcript. RNA polymerase III has an intrinsic ability to terminate transcription upon incorporation of at least 4 contiguous U residues.
Identifier: GO:0006386
Synonyms: RNA polymerase III transcription termination; transcription termination from Pol III promoter; transcription termination from RNA polymerase III promoter
Parent terms: is a DNA-templated transcription termination; part of transcription by RNA polymerase III
Aspect: biological process
Evidence codes: IBA biological aspect of ancestor; IEA electronic annotation; IMP mutant phenotype; NAS non-traceable author statement

Genes annotated directly (19):
- dcr1 (dicer): involved in, IMP PMID:25417108
- rpb10 (DNA-directed RNA polymerase subunit Rpb10): involved in, NAS PMID:16877568
- rpb5 (DNA-directed RNA polymerase subunit Rpb5): involved in, NAS PMID:16877568
- rpb6 (DNA-directed RNA polymerase subunit Rpb6): involved in, NAS PMID:16877568
- rpb8 (DNA-directed RNA polymerase subunit Rpb8): involved in, NAS PMID:16877568
- rpc1 (DNA-directed RNA polymerase III complex large subunit Rpc1): involved in, NAS PMID:16877568
- rpc10 (DNA-directed RNA polymerase subunit Rpc10): involved in, NAS PMID:16877568
- rpc11 (DNA-directed RNA polymerase III core subunit Rpc11): involved in, IMP PMID:15632064; NAS PMID:16877568; IMP PMID:21450810; IBA; 1 more
- rpc17 (DNA-directed RNA polymerase III subunit Rpc17): involved in, NAS PMID:16877568
- rpc19 (DNA-directed RNA polymerase I and III subunit Rpc19): involved in, NAS PMID:16877568
- rpc2 (DNA-directed RNA polymerase III core subunit Rpc2): involved in, NAS PMID:16877568; IMP PMID:21450810; IEA
- rpc25 (DNA-directed RNA polymerase III subunit Rpc25): involved in, NAS PMID:16877568
- rpc31 (DNA-directed RNA polymerase III subunit Rpc31): involved in, NAS PMID:16877568
- rpc34 (DNA-directed RNA polymerase III complex subunit Rpc34): involved in, NAS PMID:16877568; IEA
- rpc37 (DNA-directed RNA polymerase III complex subunit Rpc37): involved in, NAS PMID:16877568
- rpc40 (DNA-directed RNA polymerase I and III subunit Rpc40): involved in, NAS PMID:16877568
- rpc53 (DNA-directed RNA polymerase III complex subunit Rpc53): involved in, NAS PMID:16877568
- rpc82 (DNA-directed RNA polymerase III complex subunit Rpc82): involved in, NAS PMID:16877568
- sen1 (helicase Sen1): involved in, IMP PMID:25392932; IMP PMID:31294478

Complexes and other annotated entities (1):
- DNA-directed RNA polymerase III complex: involved in, NAS PMID:16877568
